Organism: Rattus norvegicus
Source: Gene Ontology annotations
Aspect: biological process
Evidence codes: IEA electronic annotation; ISO sequence orthology

Genes annotated directly (3):
- Prox1 (prospero homeobox 1): involved in, IEA; ISO
- Chrd (chordin): involved in, ISO
- Eng (endoglin): involved in, ISO

Genes annotated directly: acts upstream of or within, ISO (6):
- Ccm2 (CCM2 scaffold protein)
- Efnb2 (ephrin B2)
- Ephb4 (EPH receptor B4)
- Heg1 (heart development protein with EGF-like domains 1)
- Notch1 (notch receptor 1)
- Notch4 (notch receptor 4)

Further genes annotated to more specific terms (3):
Vegfa, Tbx20, Pitx2

GO term: venous blood vessel morphogenesis
The process in which the anatomical structures of venous blood vessels are generated and organized. Veins are blood vessels that transport blood from the body and its organs to the heart.
Identifier: GO:0048845
Synonyms: venous morphogenesis
Parent terms: is a blood vessel morphogenesis; part of venous blood vessel development
Child terms with annotated genes: coronary vein morphogenesis (2); pulmonary vein morphogenesis (2); superior vena cava morphogenesis (1)
